Organism: Xenopus laevis
Source: Alliance of Genome Resources disease annotations
Evidence codes: IEA electronic annotation

Associated genes (2):
- rpl21.L (ribosomal protein L21 L homeolog): implicated via orthology, IEA based on RPL21 (Hsa)
- rpl21.S (ribosomal protein L21 S homeolog): implicated via orthology, IEA based on RPL21 (Hsa)

Disease: hypotrichosis 12
A hypotrichosis that has material basis in a autosomal dominant mutation of the RPL21 gene on chromosome 13q12.2.
Identifier: DOID:0110709
Synonyms: hypotrichosis type 12; HYPT12
Parent terms: is a autosomal dominant disease; is a hypotrichosis
